Organism: Escherichia coli K-12
Source: Gene Ontology annotations
Aspect: molecular function
Evidence codes: IC inferred by curator; IEA electronic annotation; NAS non-traceable author statement

Genes annotated directly (2):
- modA: enables, IC PMID:8576221
- modC: enables, IEA

Complexes and other annotated entities (1):
- Molybdate ABC transporter complex: enables, NAS PMID:7665460

GO term: ABC-type molybdate transporter activity
Enables the transfer of a solute or solutes from one side of a membrane to the other according to the reaction: ATP + H2O + molybdate(out) = ADP + phosphate + molybdate(in).
Identifier: GO:0015412
Synonyms: molybdate ABC transporter
Parent terms: is a molybdate ion transmembrane transporter activity; is a ABC-type transporter activity
